# laminin binding

Organism: Gallus gallus
Source: Gene Ontology annotations
Aspect: molecular function
Evidence codes: IBA biological aspect of ancestor; IDA direct assay; IEA electronic annotation; IMP mutant phenotype; ISS sequence or structural similarity

Binding to a laminin, a major glycoprotein constituent of the basement membrane of cells.

Genes annotated directly (7):
- LGALS1B (galectin 1B): enables, IBA
- LGALS3 (galectin 3): enables, IBA; IEA
- ADGRG6 (adhesion G protein-coupled receptor G6): enables, IBA
- RPSA2 (ribosomal protein SA): enables, IEA; ISS PMID:8452943
- AGRN (agrin): enables, IDA PMID:9151673; IMP PMID:9151673; IEA
- ITGB1 (integrin subunit beta 1): contributes to, IBA; IEA
- LGALS1A (galectin 1A): enables, IBA

Genes annotated directly: enables, IEA (7):
- A0A8V0X5B8
- ADAM9 (ADAM metallopeptidase domain 9)
- LRRC15 (leucine rich repeat containing 15)
- NID1 (nidogen 1)
- PLEKHA2 (pleckstrin homology domain containing A2)
- THBS1 (thrombospondin 1)
- TINAGL1 (tubulointerstitial nephritis antigen like 1)

Further genes annotated to more specific terms (4):
SHH PXDN SLIT2 NTN4

Identifier: GO:0043236
Parent terms: is a protein binding; is a extracellular matrix binding
Child terms with annotated genes: laminin-1 binding (6)
